Organism: Homo sapiens
Source: Alliance of Genome Resources disease annotations
Evidence codes: IAGP association of genotype and phenotype

Associated genes (1):
- TGFB2 (transforming growth factor beta 2): implicated, IAGP

Disease: Camurati-Engelmann disease 2
An osteosclerosis characterized by progressive diaphyseal dysplasia, associated with a waddling gait, muscle weakness, and severe leg pain that has material basis in heterozygous mutation in the TGFB2 gene on chromosome 1q41.
Identifier: DOID:0061230
Synonyms: CAEND2; Camurati-Engelmann disease, type 2; Camurati-Engelmann disease, type II; progressive diaphyseal dysplasia with striations of the bones
Parent terms: is a autosomal dominant disease; is a Camurati-Engelmann disease
